GO term: visual perception
Species: Xenopus laevis
Database: Gene Ontology annotations
Description: The series of events required for an organism to receive a visual stimulus, convert it to a molecular signal, and recognize and characterize the signal. Visual stimuli are detected in the form of photons and are processed to form an image.
Identifier: GO:0007601
Synonyms: sense of sight; sensory visual perception; vision
Parent terms: is a sensory perception of light stimulus
Aspect: biological process
Evidence codes: IEA electronic annotation; ISS sequence or structural similarity

Genes annotated directly (2):
- zic2.L (Zic family member 2 L homeolog): acts upstream of or within, ISS
- zic2.S (Zic family member 2 S homeolog): acts upstream of or within, ISS

Genes annotated directly: acts upstream of or within, IEA (35):
grk1.L, grk1.S, opn1lw.L, opn1sw.L, opn1sw2.S, opn4b.L, opn5.L, opn5.S, opn7b.L, opn7b.S, opn8.L, opn8.S, opnpl.L, opnpt.L, pde6d.L, pde6d.S, pde6g.S, pde6h.L, pde6h.S, prph2.L, prph2.S, prph2l.L, prph2l.S, rgr.L, rgr.S,
rho.2.L, rho.L, rho.S, rom1.L, rom1.S, tmtopn2.L, tmtopn2.S, tmtopnb.L, tmtopnb.S, tmtops.L
